Organism: Macaca mulatta
Source: Gene Ontology annotations
Aspect: molecular function
Evidence codes: IBA biological aspect of ancestor; IEA electronic annotation

Genes annotated directly (3):
- B3GAT3 (beta-1,3-glucuronyltransferase 3): enables, IBA; IEA
- B3GAT1 (beta-1,3-glucuronyltransferase 1): enables, IEA; IBA
- B3GAT2 (beta-1,3-glucuronyltransferase 2): enables, IBA; IEA

GO term: galactosylgalactosylxylosylprotein 3-beta-glucuronosyltransferase activity
Catalysis of the reaction: 3-O-(beta-D-galactosyl-(1->3)-beta-D-galactosyl-(1->4)-beta-D-xylosyl)-L-seryl-[protein] + UDP-alpha-D-glucuronate = 3-O-(beta-D-GlcA-(1->3)-beta-D-Gal-(1->3)-beta-D-Gal-(1->4)-beta-D-Xyl)-L-seryl-[protein] + H+ + UDP.
Identifier: GO:0015018
Parent terms: is a glucuronosyltransferase activity
